Gene list: cbx3
Organism: Homo sapiens
Source: Harmonizome dataset GeneRIF Biological Term Annotations
Set type: biological term
Association: gene-biological term associations from literature-supported statements describing functions of genes
Measurement: association by literature curation
chromobox homolog 3. At the nuclear envelope, the nuclear lamina and heterochromatin are adjacent to the inner nuclear membrane. The protein encoded by this gene binds DNA and is a component of heterochromatin. This protein also can bind lamin B receptor, an integral membrane protein found in the inner nuclear membrane. The dual binding functions of the encoded protein may explain the association of heterochromatin with the inner nuclear membrane. This protein binds histone H3 tails methylated at Lys-9 sites. This protein is also recruited to sites of ultraviolet-induced DNA damage and double-strand breaks. Two transcript variants encoding the same protein but differing in the 5' UTR, have been found for this gene.[provided by RefSeq, Mar 2011] (NCBI Entrez Gene Database, 11335)

Genes (3):
- ABCA5 (ATP binding cassette subfamily A member 5)
- CBX3 (chromobox 3)
- CRABP2 (cellular retinoic acid binding protein 2)
